# amyotrophic lateral sclerosis 27, juvenile

Organism: Homo sapiens
Source: GenCC gene-disease validity submissions

Genes (1):
- SPTLC1 (serine palmitoyltransferase long chain base subunit 1): strong (autosomal dominant, Ambry Genetics); strong (autosomal dominant, Labcorp Genetics (formerly Invitae)) PMID:34059824 PMID:34459874; strong (autosomal dominant, PanelApp Australia) PMID:20097765 PMID:21618344

Identifier: MONDO:0859529
